Gene set: PMC11353167__F2
Species: Homo sapiens
Database: Harmonizome dataset PFOCR Pathway Figure Associations 2024
Description: MAPK signaling pathway (Pathway Figure Optical Character Recognition, )
Study: PMC11353167
Link: https://pfocr.wikipathways.org/figures/PMC11353167__F2.html
Set type: pathway
Association: protein-pathway associations extracted from figures in published literature
Measurement: association by literature curation

Genes (8):
CDC42, JUNB, JUND, HBP1, RAC1, RHO, ELK1, ATF2
